BT12
Homo sapiens, Harmonizome dataset DepMap CRISPR Gene Dependency

Atypical Teratoid/Rhabdoid Tumor cell line (Cancer Dependency Map)

Link: https://depmap.org/portal/cell_line/ACH-000160
Set type: cell line
Association: gene-cell line associations by sensitivity of cell line to gene knockdown
Measurement: relative cell proliferation

Genes (848):
EOMES, RTL1, AKAP13, FAM53C, ARFGEF2, FAM20B, CLPSL1, NUDCD1, LIMA1, KIF5B, ZIC2, AKAP10, ADCY9, COMMD10, BICC1, KLF4, UBQLN2, PGRMC2, COMMD9, MAGEA11, MAGEB17, GOLPH3, BICD2, CCDC82, R3HDM1,
DUSP1, KLHL12, TMEM126A, HDAC4, SGPL1, HROB, B3GALT6, LRRN4, ERF, NDST1, PRAMEF1, SLC25A46, OAF, SMARCC2, FOS, VPS26C, ZBTB48, ZBTB1, HEBP2, COMMD7, STAT2, OR8J3, GLCE, ST3GAL3, SPANXN3,
PDZD8, WDR37, TMEM245, ZFAT, WIZ, RASSF8, RAD23B, GPR62, CTSD, PIGQ, ZNF337, SLC25A37, MANSC1, PUS1, FREM2, ARL4C, EXO1, COMMD5, DPP10, BTN2A2, SNX17, SLC29A3, CRTC3, HLA-G, CHP1,
BTBD6, CFAP95, UBQLN1, RND2, COMMD2, CBR3, ZNF777, CFC1, ZNF451, MIEF1, KLHL36, NPC2, HORMAD1, OR5B2, PLEKHG5, HCFC2, MRRF, MSI2, HOXB3, PKD2L2, PTPRJ, TFAP2A, STEAP3, RALGPS2, SLC35G1,
SELENOI, CCNI, KLHL35, SLC30A1, PWWP2B, MGME1, LAMA3, TANC2, SFN, COL16A1, TRIM40, ZFYVE27, COMMD4, GORASP2, HBP1, VWA7, SLC35A1, TM9SF3, CD163L1, MAP7D1, VKORC1L1, WNT8A, NDUFA7, ZDHHC16, EME2,
IRF9, SLC39A9, PACS1, CHD2, KIRREL3, OR2Y1, ATP6V0A1, RAD54L2, FASTKD4, FAM117B, TRIM25, DUSP12, HSF4, C6, MAN1A2, TPGS1, ADGRD1, BTNL3, HELZ2, DNAJC2, WDSUB1, DIO1, CSTF2, HTT, OR13C4,
IER5L, FSTL4, ICMT, PHETA1, ZNF579, PASK, PDGFA, SMCO4, PUS3, JAK1, OR6T1, MPLKIP, FBXW5, THAP4, NABP2, MALSU1, RSBN1, ENTPD7, HTRA3, IL15, CBX4, KRT6C, SLC17A4, PAFAH1B2, CEP63,
UBE2A, BECN1, SHOX2, MFSD12, UFSP1, PPP4R3B, TGIF1, EHMT1, ALPG, CFAP20DC, FAM153A, MTRFR, HDC, MRPL1, PAPOLA, C2CD4D, CA12, PIGV, DEPTOR, WRAP73, HIP1, RSPH6A, TMEM204, PLEKHJ1, CXorf38,
CYP26A1, AMOTL1, EZH2, MTIF3, FBXO46, GPR26, FSCN1, DCAF12L1, NDUFAF5, ABCB8, RPS27L, GUCY2F, RAB5C, HMGXB3, TFPT, EVA1C, UCHL3, DIPK2A, CLPP, ZDHHC5, CBX7, MTCH2, SLC26A11, ZNRF2, SFXN4,
DMAC1, WDR44, BOD1, COLEC11, CCS, COMMD3, PTGER1, REV1, TMCO6, POLE4, MRM3, WASHC4, CLIC6, ALKAL1, SLC35F6, EXT2, AP1G1, RBM47, DUSP28, OSM, TOMM7, PIGW, COX14, SSX3, FZD10,
OR6Q1, CNTNAP3B, C6orf136, COQ7, WASHC2C, HIGD1A, SLC35A2, CDK3, SMAD3, MTO1, CCP110, TRIM55, RALA, RNASEH1, FNDC10, UBALD1, TMEM115, MPZL2, STIP1, NCBP3, LIG3, CYP27A1, CCHCR1, TRMT11, RMND1,
HSPA4, KCNG1, RASL11A, TRAP1, BICRAL, NRBP2, C1GALT1C1, CEP152, TRIT1, SIRT1, VPS35L, FGFR1, EFR3B, ZC3H7B, ILRUN, NBR1, ZC3H10, CNBP, COL9A1, CCNE1, PLS3, SCGB1D4, ERCC1, SLC31A1, C14orf119,
RPUSD3, DLG5, SH3GLB2, CCDC22, TRIM63, CDK5R2, TMPRSS13, JPT2, ZFR, GPR137, COMMD8, REXO2, ARLN, ZC3HAV1, RAD51B, FOXRED1, IREB2, KHSRP, RPA4, L3MBTL2, BRD9, ROPN1L, FANCL, USP24, NEK10,
SPNS1, FBXO30, PRRC2C, MTRES1, LINGO3, CPZ, TDRD9, ZWILCH, TRIR, MTF1, UQCC1, MTERF3, WRAP53, P2RX1, OR9Q1, PPTC7, GABRG1, RTN4IP1, EXTL3, TBX4, PDSS2, WDR27, DCPS, SYCP2, KIR3DL2,
CADM1, AMMECR1, FANCD2OS, IL17D, HS1BP3, OR10G9, CHCHD6, LCAT, YBEY, MECR, ARHGAP1, TM9SF1, MTMR8, TYW2, KCNS1, SET, CEP170B, PTP4A1, BCL9L, MTX2, EXT1, GPRC5A, STEEP1, PRAMEF14, OR51G2,
ARFGAP1, AKAP4, RTP5, MROH1, IL18BP, MRPL13, KCNN2, TMEM70, CHRDL2, PIGK, SIRT3, SPTA1, COX18, AAAS, NUSAP1, C2CD4C, PRAMEF2, SMARCD1, GSTO1, KCNK17, GRSF1, SFXN3, HSP90AB1, CDK5RAP2, SLC30A9,
PPM1G, TOMM70, ABCC12, SLC25A25, SLC17A5, CCT8L2, PET117, MTG1, LMX1B, IFNLR1, KSR2, CSNK1D, CYP7B1, UBE3D, ZNF417, NME6, KIF4B, AFF4, ARID1A, GNA13, OXSM, FRS2, MAGED1, MPV17L2, MIB1,
TAGAP, ANKRD13D, TAS1R1, KAT2A, RSPH4A, MATCAP1, MLF1, DRD2, CMC1, ACTR5, CHRAC1, RER1, ADAMTS15, AQP12B, EPC1, AMT, ARHGEF4, PAGR1, ZSWIM8, AP1M1, CCDC92, RIOX2, RTL8C, C4orf46, REC8,
MRPL2, TRAF4, HS2ST1, MTIF2, SCAND1, NDUFA10, PAXIP1, PREPL, TRH, PPP4R3A, ATPAF2, UQCC3, PAN3, NSUN5, EEF1AKMT2, PARD3, NDUFB2, KLC1, PPIP5K1, CRYGC, USP42, MGAT1, CASZ1, PIGS, FOXO3B,
FN3KRP, SCO1, SFR1, PAWR, MTFMT, USP16, STAT1, ATMIN, TMEM165, COQ5, FAM174C, BCAR3, IFNA4, ZNF239, FASTKD5, MRPS18C, MFF, DCHS1, SBF1, CHCHD3, NARS2, CLPX, KLHL21, ABHD15, PRDM5,
LDLR, FUCA1, GTPBP10, POU5F2, ITGB7, NDUFAF4, RBM12, NHS, SLC29A4, RHOXF2, ALDH9A1, DENND2D, CCL18, CLPB, XYLT2, CMTM4, YIPF2, IQCN, PPP2R2A, SAFB, FANCI, H4C5, COG5, ZZEF1, PLEKHA7,
PPM1D, ZMYM4, BCL2L2, TCTA, DDX28, COQ3, POLG2, RNASEH2C, UQCC2, TMEM242, PET100, NME7, NKAPD1, NCDN, TRIM50, PHACTR2, ATG4A, FANCD2, UBE2Q1, PHF23, MAN1B1, BRAP, RCCD1, ACD, MON2,
UCHL5, KRTAP5-9, RAB14, DOCK5, HP1BP3, DNMT3L, PDE12, CYP4F11, IGFBP6, NDUFA5, RAB5A, PITPNC1, FJX1, SEZ6L2, SLC35B2, NCOA3, MKI67, RAD51AP2, TEK, PROKR1, HAX1, SDC1, PLAUR, COA3, CHD1,
LEPR, CARS2, SLC25A28, ARID4A, HTR1B, PRR30, ZNF618, BRIP1, SCN4B, EED, PSMB9, EDA, SORCS1, RANBP3, KRT15, ARF6, NUP42, SH3TC2, LMO1, NDUFS3, SWSAP1, GPR17, GADD45GIP1, TFAP2C, SLC66A3,
CHTF18, RAB8A, RSBN1L, NECTIN1, CENPU, GPX2, SLC24A3, C1QL1, PNMA6A, MAGIX, APEX1, P2RY11, ANKRD11, HSD3B2, MICOS13, ADGRB2, ZNF106, JPH4, OR52L1, COX19, ELF3, CCDC88C, ENSA, PEX19, MDM4,
TRAF1, RAB1A, SUOX, AAMDC, POLE3, NXF3, NDUFV2, TBC1D4, IFNA21, SULT2B1, TRUB2, WDR83OS, PTGES3, RABIF, ACSL4, PAN2, OR51E2, ATP5MGL, TUBG2, SNN, ATF5, HCCS, AGPAT1, SEZ6, NOA1,
CAPN9, MIPEP, TSLIG3B, NTAN1, PPP1R21, PPIH, GPAA1, STXBP1, AKIRIN1, FLOT2, HTR3A, ULBP2, NDUFB11, OR8D4, ATXN2, SLC38A12, CAMSAP2, NGRN, TBX5, POLG, ZNF791, ACR, GPR4, RBKS, PTAR1,
DSCC1, FANCG, GPSM3, ZBTB7B, KLHL15, SLC30A2, CITED2, PIGL, POR, SACK1H, YME1L1, UBE2J2, NUDT11, OR2M2, ITM2B, MZT2B, CRB1, PARL, ZNF746, DDX17, KRTAP4-4, TMEM185A, EHMT2, BAIAP2L2, S100A4,
MRPS9, MDC1, MRPL48, RNF135, IFNL3, PEX5, SAMD4B, TMEM220, NUDT16L1, ARHGDIB, C22orf15, ZSCAN16, NCOR1, PPP2R5C, ULBP3, NR1I3, ZNF768, ANKRD54, TMEM50B, BMF, FGF9, CDS2, COG7, RASA4B, ATAD3B,
TCAF1, PABIR3, HDHD3, ARHGEF2, VSIG10, OTOP2, DARS2, SLX4, ATP5IF1, HES3, FGF23, CNOT10, PRKRIP1, NDUFA1, RSRC2, TFB1M, OR2B11, ZNF682, NFRKB, CLMN, ALG10B, FCRL3, ID2, IFI6, KCTD7,
YAP1, SNORC, ACSL3, CXXC4, KNTC1, H2AZ2, TMEM92, KRT19, PMVK, ZNF581, SEC14L5, EEF1AKMT3, SAAL1, VPS53, NPC1, GFM2, PCYT2, RESP18, REV3L, MRM2, GPRC5D, SERPINE2, GDAP1L1, CUX1, MEGF8,
MRGPRE, ZBTB2, RMC1, BRCA1, MRPL3, HOXB4, CD2BP2, VPS13B, TIPRL, AK1, SRSF9, PCNT, MRPS28, JUNB, MTRF1L, BLTP2, TWF2, IL10RB, HARS2, RAPH1, RBFA, TRIM4, CSMD2, FANCC, PHC1,
RBM18, ASB18, CENPP, DAPK3, HSD17B12, TMX2, RLN3, ST3GAL1, CSRNP2, ESRRA, CAMSAP3, KDM4A, COX4I1, CEP135, DMAC2, LYSET, IFNA7, GABRP, PTCD1, ERCC4, SH3BP5L, CNTRL, ZNF35, CAMK2B, FAM151B,
TRMT10C, CEPT1, KCNMB3, SETD1B, NDUFA3, TFCP2L1, CAMKMT, TYW3, ARF1, PEX7, CCDC78, KIAA1217, RUSF1, NDUFB5, IVL, CAPN7, EPHX3, E2F1, GPSM1, MRPL44, AUNIP, ERAL1, LDB3
